Organism: Homo sapiens
Source: ChEA3 tissue library, other lower GI
Content: genes co-expressed with the factor in samples of this tissue

Co-expressed genes (300):
BNIP3P17, ZNF572, AC007000.10, BNIP3P39, CTD-2623N2.3, CHORDC1, AC008914.1, TAS2R20, SFPQ, BNIP3P16, FAM199X, ZNF726, POLI, DCAF17, AACSP1, CD24, CTD-2561J22.2, EFCAB7, CTD-2542C24.14, TMEM123, ALG6, FAM76B, THUMPD1, PAN3, IFT80,
PPP4R2, RP11-517P14.7, RP13-210D15.8, GTF2A1, ARFIP1, ZNF626, TIMM9P2, TRIM60P18, BNIP3P26, HNRNPH1, SLC25A40, SPATA2P1, CTD-2062F14.2, TRAPPC6B, INSL4, MYSM1, GTF2H2C_2, RP1-7G5.5, TRMT13, TMTC3, ZBED8, ZBTB6, ZNF680, RP11-210N13.1, ZNF117,
BBS10, PRKAA2, TTC14, RP3-468K18.6, CBFB, GOLGA8J, RP11-724O16.1, RP11-258C19.4, FGFR1OP2, STAM2, PCMTD1, GOLT1B, ZNF833P, RAD23B, PTGES3P2, RP11-255H23.5, FOXD4L5, GPR180, AC004383.3, CUL5, RPSAP72, CBR4, RP11-562I5.1, RP11-397J20.1, ETAA1,
DCD, BCLAF1, NXT2, ZNF443, TLCD4-RWDD3, RP11-526D8.11, RP11-478C6.6, AP1S2, ARL13A, ALG10B, ZNF107, LYPLA1, PCNP, ZRANB2, LRRC70, SEPTIN14, COPS2, ZNF326, TMEM263, TM9SF3, PMP2, CALM2P2, BMS1P16, VN1R83P, SLC68A2P,
CHIC1, SYNCRIP, OSTCP1, AC069282.6, CEP85L, RP3-382I10.7, THOC1, PDE6C, CATSPERE, CARF, MSTN, PRPF40A, MTX3, TIGD7, VN1R42P, RP11-474D14.2, UFM1, RP11-611L7.2, ZNF770, PIGA, RP11-814E24.3, KRR1P1, RP11-64D22.1, TRUB1, ZNF737,
YWHAZP4, NOXRED1, CERT1, RP4-800G7.3, ERGIC2, UBE2K, ZBTB26, SLC25A36, RP11-242D8.2, RP11-30L15.4, PEX3, RP11-326C3.16, RP11-586E1.1, RP11-562I5.2, RBAK, EMC2, SPCS3, PDIK1L, TIA1, WDR5B, LRRC39, ZNF92, CTC-493P15.2, EIF4EP1, NHS,
SNRNP48, AC087350.1, UBE2FP3, PPM1L, SPRY3, YAP1, CTAGE7P, RP11-299J3.6, TASOR, PHF6, ZFP2, SRSF10, SOCS4, APPL1, ZNF816-ZNF321P, DPY19L2P1, RANP4, CCDC82, RP11-110I1.5, SUMO2P19, SLC22A16, INTS2, ZMYM5, ZNF781, ATG4C,
RP11-573M3.3, CCDC117, GALNT4, RP11-585F1.6, ZNF24, CTD-2331H12.5, CLHC1, MAP2K4P1, KATNBL1, GXYLT1, DEFB122, RPE, CNOT7, TMEM167B, KLF8, WDR35, ZFYVE16, MFAP3L, SAR1A, ZNF878, FNBP1L, MIER1, PABPC1P7, ZNF732, MTMR7,
MTATP6P26, B3GALNT1, LONRF1, GLMN, RMI1, RP11-678L1.1, ZMYM1, OTUD6B, TRNT1, SMIM17, ZNF624, RBM26, ZNF354C, IGIP, AC015922.7, ZKSCAN1, ARL6, RP11-278J20.2, RBM45, CYCSP34, ZDHHC17, VN1R81P, GNPDA2, RP11-410L14.1, SRSF11,
TAS2R14, DDX6, RANBP6, VNN3P, DSCC1, RUFY2, LMAN1, ODR4, ACTR2, RP11-317B17.3, C18orf54, SCOC, DHX36, ZNF441, TP53INP1, MICU2, DUS4L, KLHL28, AC008746.5, PURB, TDRD6, PARPBP, SNRPGP4, LYSMD3, ZNF721,
TLK1, U2SURP, TRA2A, BCAS2, ZBTB33, RP11-797H7.1, RP11-488L18.4, XPO1, RP11-798G7.4, PAIP1P1, NR2C1, YIPF6, IKZF5, TRAPPC13, VPS26A, PLEKHF2, CLK4, PTAR1, SNRPGP14, CGGBP1, GTPBP10, ZBTB41, FBXO28, RP1-190J20.2, TMEM170B,
SYCP2, CCNJ, G2E3, CASD1, WDSUB1, SPDYA, AC026348.1, CARNMT1, ELMOD2, MANEA, ZNF182, RP3-408N23.4, RFX3, USP1, LARP4, TUBE1, RP11-390G14.1, SMARCAD1, CLK1, GMFB, MT-ATP8, SMC6, UHMK1, ERI2, PDZD8

Transcription factor: ZNF253 (zinc finger protein 253)
